Set: MIA PaCa-2
Species: Homo sapiens
Database: Enrichr library DepMap WG CRISPR Screens Broad CellLines 2019
Set type: genes whose CRISPR knockout reduces the fitness of a cancer cell line
Resource: https://depmap.org/

Genes (392):
ABCG1, ABHD17A, ABT1, ACOT12, ACTG1, ADAR, ADAT3, ADSS2, ALDH18A1, ALG8, ANKRD11, ANKS6, ARHGEF11, ARID2, ARID3A, ARMC6, ASB6, ASCL5, ASF1B, ASH2L, ASNS, ASPM, ATIC, ATP6V0D1, B4GALT7,
BBLN, BICDL2, BLTP2, BOD1L1, BRD2, BRD8, BTF3, C3orf38, C8orf33, CAD, CAND1, CARD10, CARS2, CBLN1, CCDC137, CCDC144NL, CCDC51, CCP110, CD1D, CDC42SE1, CDH5, CDK4, CDK5RAP2, CDKN2AIP, CDS2,
CEP135, CEP152, CEP55, CEP68, CEPT1, CERCAM, CHD1, CHLSN, CHRND, CHRNG, CHTF18, CHTOP, CIT, CKS1B, CLK2, CLTB, COA5, COA6, COIL, COQ5, COQ7, COX16, COX4I1, CS, CSH2,
CTC1, CTDNEP1, CTU1, CTXN1, CYB5B, CYFIP1, DARS2, DAZAP1, DCAF4, DCPS, DDA1, DDX19B, DDX39B, DET1, DGCR6L, DHRS7B, DHX35, DIAPH1, DIDO1, DLGAP5, DNAJA1, DNAJB1, DNAJC13, DNM1, DNMT1,
DNTTIP1, DPH1, DPH2, DPH5, DYNC1LI2, DYNLT1, EAF1, EIF2AK4, EIF3J, ELMO2, ELOF1, EMC2, ENSA, EP300, ESPN, EXT2, F2R, FAAP20, FAM53C, FBXL18, FBXO28, FDX1, FH, FLII, FOSL1,
FPGS, FRG1, GABPB1, GANAB, GART, GAS2L2, GATAD2A, GATB, GATC, GGT1, GLIS2, GOLGA6D, GOLGA6L6, GOLGA8N, GPATCH1, GPHRA, GPR61, GTF2H2, GTF3C3, H2AC18, H2BC15, H2BC18, H2BC21, H2BC3, HAPLN2,
HCFC1R1, HCRTR1, HNRNPA0, HOMER3, HS6ST1, HSD11B1L, HSPA13, HSPA8, IBA57, IDH3A, INO80B, INTS12, IPPK, ITGAV, ITGB5, ITPK1, KIAA1143, KIDINS220, KIF18B, KIF20A, KIF22, KIF2C, KLF16, KMT2B, KMT5A,
KRAS, KRTCAP2, LAMTOR1, LARP1, LCN10, LDB1, LDHA, LEO1, LHX1, LIAS, LIN52, LIN54, LINC02875, LIPT1, LUC7L2, MAD2L1BP, MAP1LC3B, MAPK14, MBD3, MCAT, MCRS1, METTL23, MEX3A, MFF, MGAT1,
MMP17, MRPL22, MRPL23, MRPL46, MRPL47, MRPL51, MRPS17, MRPS18C, MRPS2, MRPS28, MSRB1, MT2A, MTF1, MTHFD1, MZF1, NAA40, NAGLU, NARS2, NBN, NBPF15, NCOA5, NCOR1, NDUFB3, NDUFB7, NEMF,
NF2, NGRN, NIPBL, NME6, NMNAT1, NOA1, NPIPA5, NSD1, NSRP1, NSUN4, NUP50, NUP58, NXT1, OGDH, OGFOD1, OPA1, OR4A47, OR4N2, OSBP, OST4, OXSM, PABIR1, PAGR1, PAICS, PALB2,
PALM, PANK3, PAPOLA, PAQR4, PARN, PAXIP1, PCSK9, PDCD6IP, PDCL, PDZK1IP1, PEF1, PEX26, PFAS, PGBD2, PGPEP1, PIP5K1A, POC1A, POLG, POLR1G, POTEI, PPCDC, PPCS, PRR7, PRUNE1, PSAT1,
PTCD1, PTDSS1, QRICH1, RABL2B, RAC3, RBM4, RBSN, RBX1, REXO2, RFC1, RFK, RHEB, RHOA, RIC8A, RMND1, RNF123, RNF31, RPIA, RPL13A, RPL26L1, RPL35A, RPUSD3, RPUSD4, RSAD1, SAP130,
SCRN2, SDF2L1, SEPHS1, SEPTIN2, SERF2, SET, SETD5, SFXN1, SGPP1, SLBP, SLC25A18, SLC25A19, SLC25A22, SLC2A1, SLC30A9, SLC31A1, SLC35B2, SLC35G6, SLC38A2, SLC4A7, SMAGP, SMARCA4, SOX10, SPAG5, SPDYE1,
SREBF1, SRRD, SSB, SSBP4, STAMBP, STN1, STRA13, STT3A, SUDS3, TAF13, TBL1XR1, TEPSIN, TFAP4, TFB1M, TFPT, TMCO6, TMED9, TMEM127, TMEM240, TMEM41A, TMEM82, TNPO1, TRIM49C, TRIP12, TRIP13,
TRIP6, TRMT10C, TRMT61A, TRNP1, TRUB2, TSSK3, TVP23C, TWF1, UBAP2L, UBE2C, UBIAD1, UCHL5, UGP2, UMPS, UPF3A, USP18, UTP6, UXS1, VCPIP1, VPS37C, VPS45, VPS72, WBP1L, WDR83, WDR83OS,
WDR88, WWTR1, XPR1, XRCC1, XYLT2, YPEL1, ZBTB7A, ZDHHC7, ZFP36L1, ZNF174, ZNF335, ZNF511, ZNF593, ZNF629, ZNF638, ZNF74, ZNHIT1
